Organism: Homo sapiens
Source: miEAA, miRTarBase mature

microRNAs (2):
hsa-let-7b-5p, hsa-miR-186-5p

microRNA set: AHCTF1
